peptidyl-tyrosine phosphorylation (GO:0018108)
Danio rerio, FishEnrichr library GO Biological Process 2018

Set type: genes annotated to a Gene Ontology biological process

Genes (38):
- ptk2ba (protein tyrosine kinase 2 beta, a)
- ptk6a (PTK6 protein tyrosine kinase 6a)
- si:ch211-167j9
- fyna (FYN proto-oncogene, Src family tyrosine kinase a)
- ptk6b (PTK6 protein tyrosine kinase 6b)
- sla1a (Src like adaptor 1a)
- ptk2ab (protein tyrosine kinase 2ab)
- si:ch73-340m8
- ptk2bb (protein tyrosine kinase 2 beta, b)
- tnk1 (tyrosine kinase, non-receptor, 1)
- jak2a (Janus kinase 2a)
- lyn (LYN proto-oncogene, Src family tyrosine kinase)
- fer (fer tyrosine kinase)
- fgfr1a (fibroblast growth factor receptor 1a)
- jak3 (Janus kinase 3 (a protein tyrosine kinase, leukocyte))
- btk (Bruton tyrosine kinase)
- abl1 (ABL proto-oncogene 1, non-receptor tyrosine kinase)
- yes1 (YES proto-oncogene 1, Src family tyrosine kinase)
- lck (LCK proto-oncogene, Src family tyrosine kinase)
- src (SRC proto-oncogene, non-receptor tyrosine kinase)
- yrk (Yes-related kinase)
- si:ch73-206d17
- matk (megakaryocyte-associated tyrosine kinase)
- blk (BLK proto-oncogene, Src family tyrosine kinase)
- lepa (leptin a)
- hck (HCK proto-oncogene, Src family tyrosine kinase)
- itk (IL2 inducible T cell kinase)
- csk (C-terminal Src kinase)
- frk (fyn related Src family tyrosine kinase)
- tnk2a (tyrosine kinase, non-receptor, 2a)
- fes (FES proto-oncogene, tyrosine kinase)
- abl2 (ABL proto-oncogene 2, non-receptor tyrosine kinase)
- fynb (FYN proto-oncogene, Src family tyrosine kinase b)
- jak2b (Janus kinase 2b)
- srms (src-related kinase lacking C-terminal regulatory tyrosine and N-terminal myristylation sites)
- tec (tec protein tyrosine kinase)
- lepb (leptin b)
- tnk2b (tyrosine kinase, non-receptor, 2b)
